# positive regulation of secretion by cell

Organism: Macaca mulatta
Source: Gene Ontology annotations
Aspect: biological process
Evidence codes: IEA electronic annotation

Any process that activates or increases the frequency, rate or extent of secretion by cell.

Genes annotated directly (1):
- DNM1L (dynamin 1 like): involved in, IEA

Further genes annotated to more specific terms (153):
A0A5F7ZAL9, AACS, ABCG1, ADAM9, ADCY8, ALDOA, ANG, ANKRD1, AP1G1, APBB3, ARF6, ATP13A2, BGLAP, BLK, BMP2, C1QTNF1, C1QTNF3, C2CD2L, CACNA1G, CACNA1H, CACNA1I, CACNA2D1, CADPS, CADPS2, CAPN10,
CARTPT, CD177, CD2AP, CD33, CHMP2A, CLASP1, CLASP2, CRH, CRHR1, CYP19A1, DOC2A, DOC2B, DOC2G, drb1, EDN1, EDN3, EXPH5, F2RL1, FFAR1, FFAR4, FGA, FGB, FGG, FGR, FRMD4A,
GALR1, GCG, GCK, GHRL, GLUD1, GNAQ, GOLPH3, GOLPH3L, GPER1, GPR158, HFE, HGS, HYAL3, IER3IP1, IGF1, IL1A, INHBB, INS, IRS2, ISL1, ITGAM, ITGB2, KISS1, KISS1R, KLRC2,
LOC114676216, LOC694289, LOC717517, LRRC8A, MAMU-F, MCU, MLXIPL, MYH10, MYO18A, NEUROD1, NKX3-1, NLGN1, NLGN2, NMB, NNAT, NR1H4, OR51E2, PDCD6IP, PDX1, PLA2G3, PLA2G6, POFUT4, PPIA, PPP3CB, PTPN23,
RAB15, RAB27B, RAB2B, RAB3A, RAB3D, RAB7A, RAB9A, RAC1, RAPGEF4, RBP4, RFX6, RPH3A, RPH3AL, RUFY4, SCT, SDC4, SDCBP, SLC2A2, SNCA, SNF8, SNTB2, SNX4, SOX11, SOX4, SPHK2,
SPP1, STAM, STX1A, STX1B, SYT1, TCF7L2, TFR2, TGFB1, TGFB2, TGFB3, TLR2, TLR4, TM7SF3, TMED10, TMEM181, TNFRSF11A, TNFSF11, TREM2, TRPM5, TSG101, TSPAN6, UCN, UNC13D, VAMP7, VAMP8,
VPS4A, VPS4B, WLS

Identifier: GO:1903532
Synonyms: positive regulation of cellular secretion; up regulation of cellular secretion; up regulation of secretion by cell; up-regulation of cellular secretion; up-regulation of secretion by cell; upregulation of cellular secretion
Parent terms: is a positive regulation of cellular process; is a positive regulation of secretion; is a regulation of secretion by cell
Regulates: positively regulates secretion by cell
Child terms with annotated genes: positive regulation of neurotransmitter secretion (7); positive regulation of extracellular matrix constituent secretion (2); positive regulation of prostaglandin secretion (3); positive regulation of catecholamine secretion (1); positive regulation of exocytosis (54); positive regulation of hormone secretion (67); positive regulation of protein secretion (77)
